abnormal macrophage activation involved in immune response
Mus musculus, Mouse Genome Informatics, Mammalian Phenotype annotations of single-gene genotypes

anomaly in the process in which a change in response and behavior of a macrophage results from exposure to a cytokine, chemokine, cellular ligand, or soluble factor, leading to the initiation or perpetuation of an immune response

Identifier: MP:0011075
Parent terms: is a abnormal macrophage physiology

Genes whose perturbation gives this phenotype (20):
- Ddit3 (DNA-damage inducible transcript 3): Ddit3<tm1Dron>/Ddit3<tm1Dron> PMID:19752026
- Dusp11 (dual specificity phosphatase 11 (RNA/RNP complex 1-interacting)): Dusp11<Gt(BB0198)Wtsi>/Dusp11<Gt(BB0198)Wtsi> PMID:32796023
- Dusp2 (dual specificity phosphatase 2): Dusp2<tm1Cmac>/Dusp2<tm1Cmac> PMID:16474395
- Ifih1 (interferon induced with helicase C domain 1): Ifih1<Rgsc422>/Ifih1<+> PMID:24530055
- Ighg2c (immunoglobulin heavy constant gamma 2C): Ighg2c<em1Wliu>/Ighg2c<em1Wliu> PMID:35133976; Ighg2c<em2Wliu>/Ighg2c<em2Wliu> PMID:35133976
- Il18bp (interleukin 18 binding protein): Il18bp<tm1.1(KOMP)Vlcg>/Il18bp<tm1.1(KOMP)Vlcg> PMID:29295842
- Il1rl2 (interleukin 1 receptor-like 2): Il1rl2<tm1Hblu>/Il1rl2<tm1Hblu> PMID:28176791
- Il36g (interleukin 36G): Il36g<tm1Lex>/Il36g<tm1Lex> PMID:28176791
- Il4ra (interleukin 4 receptor, alpha): Il4ra<tm3.1Tch>/Il4ra<tm3.1Tch> PMID:20392476
- Jmjd6 (jumonji domain containing 6): Jmjd6<tm1Gbf>/Jmjd6<tm1Gbf> PMID:15345036
- Mirc13: Mirc13<tm1.1Mtm>/Mirc13<tm1.1Mtm> PMID:29093267
- Mmp25 (matrix metallopeptidase 25): Mmp25<Gt(IST14198E10)Tigm>/Mmp25<Gt(IST14198E10)Tigm> PMID:27259858
- Npffr2 (neuropeptide FF receptor 2): Npffr2<tm1.2Ics>/Npffr2<tm1.2Ics> PMID:28581443
- Pgam5 (phosphoglycerate mutase family member 5): Pgam5<tm1d(EUCOMM)Wtsi>/Pgam5<tm1d(EUCOMM)Wtsi> PMID:26582950
- Prf1 (perforin 1 (pore forming protein)): Prf1<tm1Sdz>/Prf1<tm1Sdz> PMID:15069016
- Ptgdr (prostaglandin D receptor): Ptgdr<tm1Sna>/Ptgdr<tm1Sna> PMID:28630327
- Slfn9 (schlafen 9): Slfn9<em1Liudp>/Slfn9<em1Liudp> PMID:38875319
- Tmem106a (transmembrane protein 106A): Tmem106a<em1Cheyy>/Tmem106a<em1Cheyy> PMID:33006758
- Tnfaip8l2 (tumor necrosis factor, alpha-induced protein 8-like 2): Tnfaip8l2<tm1Yhcn>/Tnfaip8l2<tm1Yhcn> PMID:18455983
- Zc3h7ait: Zc3h7ait<em1Caox>/Zc3h7ait<em1Caox> PMID:31036902
